GO term: regulation of cytokine production
Species: Gallus gallus
Database: Gene Ontology annotations
Description: Any process that modulates the frequency, rate, or extent of production of a cytokine.
Identifier: GO:0001817
Synonyms: regulation of cytokine anabolism; regulation of cytokine biosynthesis; regulation of cytokine formation; regulation of cytokine synthesis
Parent terms: is a regulation of gene expression; is a regulation of multicellular organismal process
Regulates: regulates cytokine production
Child terms with annotated genes: negative regulation of cytokine production (100); positive regulation of cytokine production (185); regulation of cytokine production involved in immune response (35); regulation of vascular endothelial growth factor production (18); regulation of type I interferon production (57); regulation of chemokine production (28); regulation of granulocyte macrophage colony-stimulating factor production (4); regulation of hepatocyte growth factor production (1); regulation of type II interferon production (30); regulation of interleukin-1 production (29); regulation of interleukin-10 production (14); regulation of interleukin-12 production (18); regulation of interleukin-13 production (7); regulation of interleukin-15 production (1); regulation of interleukin-17 production (13); regulation of interleukin-2 production (21); regulation of interleukin-23 production (4); regulation of interleukin-4 production (9); regulation of interleukin-5 production (8); regulation of interleukin-6 production (48); regulation of interleukin-8 production (19); regulation of transforming growth factor beta production (10); regulation of granzyme B production (1); regulation of fibroblast growth factor production (4); regulation of cytokine production involved in inflammatory response (25); regulation of glial cell-derived neurotrophic factor production (2); regulation of macrophage colony-stimulating factor production (3); regulation of tumor necrosis factor superfamily cytokine production (55)
Aspect: biological process
Evidence codes: IBA biological aspect of ancestor; IEA electronic annotation; ISS sequence or structural similarity

Genes annotated directly (1):
- GATA3 (GATA binding protein 3): involved in, ISS

Genes annotated directly: involved in, IBA (27):
BG3 BG5 BG1 ZBTB34 ICOSLG LITAF PPP1R36 BTNL13 ZBTB26 ZNF467 MOG A0A8V0XJ34 LOC101751912 ZNF131 ZBTB20 BGV ZBTB17 BG8 BTNL15A VTCN1 A0A8V0YKA4 ZBTB14 HHLA2 ZBTB24 BTNL14
CD276 BCL6

Genes annotated directly: involved in, IEA (7):
CASP8, IL10, LRRC19, TF, TRAF3, WISP1, ZFPM1

Further genes annotated to more specific terms (271):
PSEN1, TMEM173, SETD4, RGCC, TRAF2, A0A8V0YHD2, DDX1, MAPK13, GPATCH3, PDE4D, SULF2, HSPD1, IL1RAP, PTPN22, DHX36, IFIH1, EIF2AK3, IL12A, RBM47, FURIN, CACTIN, PPHLN1, CD36, IL15, RIOK3,
CYP1B1, ADCY7, CALHM6, C1QTNF4, TRAIP, CSF1R, THBS1, JAK2, TNFRSF1B, MC1R, BRCA1, DENND1B, SIRT1, CHIA, HMOX1, RIPK2, C1QTNF3, POLR3A, KPNA2, KIT, NPTN, HIF1A, WDR62, IRF5, C5,
PDCD4, RARA, CD74, ARG2, IKBKE, HDAC7, LGR4, PTPN6, N4BP1, SULF1, TLR3, B2M, P2RX7, GLMN, TRIM65, ADAM10, FOXJ1, PTPRS, EIF2AK2, SPTBN1, RSAD2, CUL3, AKIRIN2, RBX1, STAT3,
IRF4, TRIM28, UBA5, AFAP1L2, CHRNA7, NOX1, ADIPOQ, HMGB2, TGFB2, PANX1, GHSR, APOA1, ARRDC4, DRD2, CEBPB, SORL1, CD226, HPSE, FGR, DHX33, HYAL2, PIBF1, MYD88, TMED10, SELENOK,
EPHB2, FOXP1, CD47, ADAM17, TGFB3, LEP, A0A8V0ZVG0, PPM1B, CATH1, IL33R, TLR4, CMKLR1, SERPINF2, AKAP8, HOMER2, NAV3, AGT, KLHL22, IRF2, FXR1, PDE4B, CADM1, ARFGEF2, IRF7, IL17REL,
POLR3F, REL, ADRA2A, MAPK11, UFSP2, SEMA7A, SERPINB1, FFAR4, SCRIB, APP, C1orf106, ZBTB7B, ISL1, STAT1, TWIST1, TRAF6, UFC1, CGAS, PRKCQ, CD81, CHID1, ADCYAP1, NFKB1, ARFGAP2, IL12B,
IL18, RAC1, ZC3H12A, MAPK14, ATP6AP2, C6orf106, FLT4, GPNMB, CPTP, TRAF3IP3, CLNK, TSKU, NOD1, LOC107051449, ANXA1, PTPRC, IRF8, AGPAT2, FERMT1, INHBB, IL18R1, A0A8V0YZH6, A0A8V0ZRY6, SARS1, FN1,
POLR3B, SETD2, UFD1, PKP3, MACIR, MIF, LPL, WNT2B, RUNX1, GHRL, G3BP1, NCKAP1L, CARD11, CARD9, DHX58, USP22, SYT11, TNFAIP3, INFG, ARNT, TNFRSF21, CTPS1, TGFBR2, PLCB1, EREG,
IL17RC, RNF26, A0A3Q3ASC7, UAP1, IL17RA, GATA6, MUL1, A0A8V0X8L8, PBLD, TRPV4, TBX21, HDAC9, PANX2, SIGIRR, MAPKAPK2, MORC4, GATA4, TOMM70, DLL1, LURAP1, CD34, LY96, ATF4, CD14, PLA2R1,
CCBE1, NR4A3, TIRAP, IGF1, CD200, PRKCZ, MPHOSPH8, ARHGEF2, NOS2, GAS6, APPL2, TBK1, POMC, CTNNB1, YY2, C1QBP, RFTN1, A0A8V0YXK2, IL1RL2, HSPB1, BIRC8, OPA1, STOML2, PCASP1, BSG,
IL6R, IRF1, FADD, TRAF3IP1, TANK, NLRC3, LAPTM5, A0A8V0XI19, WNT8A, ARID5A, CLU, GAPDH, TXK, CRTAM, CRLF2, ABCD2, CIDEA, CYBA, TRIL, PANX3, CD28
